Plasmodium M1-family aminopeptidase (Malaria MFA)
Therapeutic Target Database, literature-reported target

Gene: Malaria MFA
Synonyms: Pfa-M1
Class: Peptidase
EC number: EC 3.4.11.-
Function: Displays aminopeptidase activity with a broad substrate specificity. Preferentially hydrolyzes L-Lys-AMC but also shows strong activity against L-Ala-AMC, L-Arg-AMC and L-Leu-AMC.

Drugs by highest clinical status
Investigative: EUPAFOLIN (inhibitor)
